ZNF79 (zinc finger protein 79)
Homo sapiens, ChEA3 tissue library, lymphatic

Content: genes co-expressed with the factor in samples of this tissue

Co-expressed genes (300):
CTD-3006G17.2, AC004980.10, AC136289.1, RP11-34P1.1, TSPAN19, ZNF724, SC22CB-1E7.1, MAGEB10, NANOGNB, GGNBP1, ZIK1, ZNF416, TERB2, UNGP1, RP11-386M24.4, FNBP1P1, RPL3L, NIM1K, AC006014.7, VENTXP4, OLA1P2, AGBL1, TADA2A, CYP1A2, RBM14-RBM4,
PTGES3L, EIF4EP2, RP3-437C15.1, SIRAL1, ZNF808, CDKL4, RP11-266L9.1, RP11-737O24.3, AC026248.1, ANKRD36BP1, AP000295.9, FAM178B, ZNF557, RP11-775J23.2, CTD-3148I10.9, C11orf42, HCG4P7, ZNF620, BMS1P9, HCN1, SUPT3H, FANCD2OS, CTD-3035D6.1, HNRNPKP4, AL049794.1,
TMEM164, CTD-2014B16.2, RP5-979D14.1, RP11-543P15.1, AP1S3, ZNF565, FAM227B, GLIPR1L2, TAS2R13, TMEM105, SH3GL1P2, ST20-MTHFS, BANF1P3, PSEN1, CDH18, RP11-172F4.2, HNRNPCP3, RP11-355K23B.1, RP11-673D15.8, MDS2, BEND3P2, RP11-153M7.3, TAF1A, AC068044.1, ZNF280C,
C8orf34, PSMD7P1, AC115617.2, HS6ST1P1, UBQLN4P1, UBE2V1P2, RP11-446E9.1, S100A11P1, RP11-390M11.1, CRLF2, ICE2P2, RPS4XP13, KRT18P47, ATP5MC2P4, KRT18P36, AC105339.1, RP11-169L17.3, MTND4P22, RPL12P11, RP11-302B13.5, RP11-486O13.3, CTD-2555K7.3, POM121L8P, TMPPE, RP11-628J14.1,
RP11-56B16.1, RP11-1134I14.4, RP11-350J20.9, HOATZ, USP12PY, DACH2, RAD51L3-RFFL, AC111200.2, RP11-753B7.2, OLIG1, THAP6, RP11-51L5.5, NUDT6, CTD-2207O23.10, ABHD17AP4, SUCLG2P2, PCDHGB8P, NPAP1, NDUFB8P2, ZNF99, RP11-460N20.7, EGLN1P1, WDR41, RP11-356C4.6, ODAPH,
PROK1, SLC16A6P1, RP11-613M10.8, SIRPAP1, CNBD2, SP3P, NHLRC4, APOBEC3F, CDC20B, RP13-228J13.8, AC112497.1, ACP4, CHAF1B, ADGRE3, ZNF92, DAND5, ABHD1, ALKBH4, RP1-13D10.3, KCNH5, CCDC134, RP11-820K3.3, UBE3D, RP5-961K14.2, AP4S1,
ZBTB6, ZSCAN2, CHRNB4, BTNL8, CMTM5, E2F3P1, AP003068.18, RP5-867C24.1, C19orf73, GPR35, ENPP7P11, SEC14L4, ZNF681, CTC-559E9.6, IGLC5, SLC34A3, BLM, LLPH, CHUK, TMEM179B, LRRC74B, AC006946.12, SLC36A3, SNHG28, NUTM2E,
RGPD4, RP4-673D20.3, TAS2R43, ZP3, ADGRD2, CH507-236L23.2, CH507-338C24.2, CABP4, PEAK3, SKIC2, COX15, SLFN12, CYB561D1, PANX2, DTX2P1, AC004951.5, FBXL18, UNC5A, BBS12, TPTE2P6, GCSAML, RP11-188C12.2, ABRAXAS2, AK3P3, KNOP1P2,
ZNF284, CTBP2P6, LIN54, CTD-2021A8.3, GPR25, SAMD5, KBTBD12, CCDC77, PIK3CG, RP1L1, KRT8P46, PCBD2, AF165138.7, KCTD18, ZNF562, CREG2, ASPHD2, CLDN20, CYP3A43, CCDC127, RP5-837I24.1, SLC52A1, RP11-333E13.2, CTHRC1P1, CARINH,
ARHGAP19-SLIT1, CASP16P, TOR1B, CALM2P2, CTBP2P4, SLC60A1, RP11-96O20.4, ZNF445, MAK, BCL2L14, RRP8, GP5, MYOZ3, MAPK6P3, IKZF4, NDST4, RP11-383F6.1, NFXL1, RP11-807C20.2, HYCC2, FERP1, ZRANB3, LGI1, RP11-30L15.4, OPRD1,
SDE2, CTD-3214H19.4, ZKSCAN5, RP11-423E7.1, RP11-684B2.3, TCP11L1, STX8P1, ITLN1, RP11-98J23.1, PLSCR2, EBAG9P1, B3GNT8, SLC2A14, RP11-438J1.1, AC138645.1, RP11-406H23.5, RPS20P15, OR52U1P, CRISP3, RP11-829H16.5, SPSB2, PABPC1P1, POLR3C, BMS1P11, UROS,
PPM1D, SEC14L6, CFAP119, DNAJB12, KRT8P34, RPL23AP35, DLK2, SLC6A17, MKRN2, AQR, RPS3P2, MKI67P1, PDCD6IPP2, SPRYD7, RP3-391O22.3, SUMO4, TMEM17, RNASEH1, IPO7P1, MOB3A, RPS4XP14, PABPC1L2A, FAM197Y6, NDUFA10, GAPDHP62
